Organism: Homo sapiens
Source: Harmonizome dataset GO Biological Process Annotations
Set type: biological process
Association: gene-biological process associations from curated gene annotations
Measurement: association by literature curation

Genes (24):
- SOCS5 (suppressor of cytokine signaling 5)
- ADRA2A (adrenoceptor alpha 2A)
- NEURL1 (neuralized E3 ubiquitin protein ligase 1)
- ADRA2C (adrenoceptor alpha 2C)
- APLP2 (amyloid beta precursor like protein 2)
- SOCS4 (suppressor of cytokine signaling 4)
- ERRFI1 (ERBB receptor feedback inhibitor 1)
- EGF (epidermal growth factor)
- ZGPAT (zinc finger CCCH-type and G-patch domain containing)
- ADRA2B (adrenoceptor alpha 2B)
- ZFYVE28 (zinc finger FYVE-type containing 28)
- PSEN2 (presenilin 2)
- SNX6 (sorting nexin 6)
- EPGN (epithelial mitogen)
- EREG (epiregulin)
- PSEN1 (presenilin 1)
- SHC1 (SHC adaptor protein 1)
- FBXW7 (F-box and WD repeat domain containing 7)
- TGFA (transforming growth factor alpha)
- NCK2 (NCK adaptor protein 2)
- ADAM17 (ADAM metallopeptidase domain 17)
- CBLC (Cbl proto-oncogene C)
- APP (amyloid beta precursor protein)
- ADORA1 (adenosine A1 receptor)

Gene set: regulation of epidermal growth factor-activated receptor activity
Any process that modulates the frequency, rate or extent of EGF-activated receptor activity. (Gene Ontology, GO_0007176)
Link: http://amigo.geneontology.org/amigo/term/GO:0007176
